GO term: ferritin receptor activity
Species: Macaca mulatta
Database: Gene Ontology annotations
Description: Combining with ferritin, and delivering ferritin into the cell via endocytosis.
Identifier: GO:0070287
Synonyms: ferritin complex receptor activity
Parent terms: is a cargo receptor activity
Aspect: molecular function
Evidence codes: IBA biological aspect of ancestor; IEA electronic annotation

Genes annotated directly (1):
- SCARA5 (scavenger receptor class A member 5): enables, IEA; IBA
